# glutathione biosynthetic process (GO:0006750)

Organism: Homo sapiens
Source: miEAA, GO Annotations indirect mature

microRNAs (144):
- hsa-miR-656-5p
- hsa-miR-7109-3p
- hsa-miR-6871-5p
- hsa-miR-224-5p
- hsa-miR-4516
- hsa-miR-766-5p
- hsa-miR-372-5p
- hsa-miR-6756-5p
- hsa-miR-6742-5p
- hsa-miR-3972
- hsa-miR-765
- hsa-miR-30e-5p
- hsa-miR-383-3p
- hsa-miR-661
- hsa-miR-4646-5p
- hsa-miR-3650
- hsa-miR-106a-5p
- hsa-miR-6733-3p
- hsa-miR-101-3p
- hsa-miR-6894-5p
- hsa-miR-4722-5p
- hsa-miR-616-5p
- hsa-miR-497-5p
- hsa-miR-4524b-5p
- hsa-miR-193b-5p
- hsa-miR-5697
- hsa-miR-92b-3p
- hsa-miR-6742-3p
- hsa-miR-5703
- hsa-miR-4311
- hsa-miR-340-3p
- hsa-miR-6808-5p
- hsa-miR-4781-3p
- hsa-miR-1202
- hsa-miR-6766-5p
- hsa-miR-4755-3p
- hsa-miR-5692a
- hsa-miR-3154
- hsa-miR-6165
- hsa-miR-4524b-3p
- hsa-miR-646
- hsa-miR-95-5p
- hsa-miR-5196-5p
- hsa-miR-15a-5p
- hsa-miR-4251
- hsa-miR-6887-5p
- hsa-miR-212-3p
- hsa-miR-6795-5p
- hsa-miR-7154-3p
- hsa-miR-548at-5p
- hsa-miR-6776-5p
- hsa-miR-132-3p
- hsa-miR-5001-5p
- hsa-miR-16-5p
- hsa-miR-6885-5p
- hsa-miR-539-5p
- hsa-miR-4494
- hsa-miR-4740-5p
- hsa-miR-4763-3p
- hsa-miR-6801-5p
- hsa-miR-3150b-3p
- hsa-miR-4492
- hsa-miR-6893-5p
- hsa-miR-6855-5p
- hsa-miR-204-3p
- hsa-miR-4446-3p
- hsa-miR-155-5p
- hsa-miR-6848-3p
- hsa-miR-637
- hsa-miR-424-5p
- hsa-miR-484
- hsa-miR-4298
- hsa-miR-30b-5p
- hsa-miR-1302
- hsa-miR-7152-3p
- hsa-miR-5590-3p
- hsa-miR-30d-5p
- hsa-miR-142-5p
- hsa-miR-3199
- hsa-miR-6770-5p
- hsa-miR-4784
- hsa-miR-195-5p
- hsa-miR-363-5p
- hsa-miR-1297
- hsa-miR-3155b
- hsa-miR-4463
- hsa-miR-762
- hsa-miR-498-5p
- hsa-miR-4465
- hsa-miR-371b-5p
- hsa-miR-6796-5p
- hsa-miR-26a-5p
- hsa-miR-373-5p
- hsa-miR-3166
- hsa-miR-6843-3p
- hsa-miR-30a-5p
- hsa-miR-1293
- hsa-miR-15b-5p
- hsa-miR-6745
- hsa-miR-3663-5p
- hsa-miR-4483
- hsa-miR-4692
- hsa-miR-24-3p
- hsa-miR-3155a
- hsa-miR-4524a-5p
- hsa-miR-4697-3p
- hsa-miR-4447
- hsa-miR-940
- hsa-miR-561-3p
- hsa-miR-6501-5p
- hsa-miR-194-5p
- hsa-miR-328-5p
- hsa-miR-3170
- hsa-miR-371a-5p
- hsa-miR-491-5p
- hsa-miR-6857-3p
- hsa-miR-433-5p
- hsa-miR-8052
- hsa-miR-4514
- hsa-miR-6838-5p
- hsa-miR-6784-5p
- hsa-miR-503-5p
- hsa-miR-4302
- hsa-miR-30c-5p
- hsa-miR-26b-5p
- hsa-miR-1324
- hsa-miR-7109-5p
- hsa-miR-4747-5p
- hsa-miR-335-5p
- hsa-miR-1207-5p
- hsa-miR-4472
- hsa-miR-4743-5p
- hsa-miR-7847-3p
- hsa-miR-3151-5p
- hsa-miR-5006-5p
- hsa-miR-4498
- hsa-miR-6131
- hsa-miR-6868-5p
- hsa-miR-144-3p
- hsa-miR-211-3p
- hsa-miR-625-5p
- hsa-miR-5587-5p
- hsa-miR-4434
- hsa-miR-374b-3p
